# response to X-ray

Organism: Bos taurus
Source: Gene Ontology annotations
Aspect: biological process
Evidence codes: IEA electronic annotation; ISS sequence or structural similarity

Any process that results in a change in state or activity of a cell or an organism (in terms of movement, secretion, enzyme production, gene expression, etc.) as a result of X-ray radiation. An X-ray is a form of electromagnetic radiation with a wavelength in the range of 10 nanometers to 100 picometers (corresponding to frequencies in the range 30 PHz to 3 EHz).

Genes annotated directly (4):
- BLM (BLM RecQ like helicase): involved in, IEA
- LIG4 (DNA ligase 4): involved in, IEA
- XRCC4 (X-ray repair cross complementing 4): involved in, IEA
- XRRA1 (X-ray radiation resistance associated 1): involved in, ISS

Further genes annotated to more specific terms (2):
NIPBL A0AAF6ZDH4

Identifier: GO:0010165
Synonyms: response to X-ray radiation stimulus
Parent terms: is a response to ionizing radiation
Child terms with annotated genes: cellular response to X-ray (2)
